Organism: Homo sapiens
Source: miEAA, miRWalk GO mature

microRNAs (41):
- hsa-miR-421
- hsa-miR-128-3p
- hsa-miR-30b-5p
- hsa-miR-148a-3p
- hsa-let-7a-5p
- hsa-miR-21-5p
- hsa-let-7d-5p
- hsa-miR-196a-5p
- hsa-miR-23b-3p
- hsa-miR-590-3p
- hsa-miR-149-5p
- hsa-let-7b-5p
- hsa-miR-92a-3p
- hsa-miR-93-3p
- hsa-miR-182-5p
- hsa-miR-484
- hsa-miR-17-5p
- hsa-miR-183-5p
- hsa-miR-615-3p
- hsa-miR-155-5p
- hsa-miR-221-3p
- hsa-miR-505-5p
- hsa-miR-877-3p
- hsa-miR-130b-3p
- hsa-miR-24-3p
- hsa-miR-423-5p
- hsa-miR-27a-3p
- hsa-miR-181a-5p
- hsa-miR-331-3p
- hsa-miR-15a-5p
- hsa-miR-505-3p
- hsa-miR-30a-5p
- hsa-miR-340-5p
- hsa-miR-186-5p
- hsa-miR-18a-3p
- hsa-miR-193b-3p
- hsa-miR-101-3p
- hsa-miR-744-5p
- hsa-miR-342-5p
- hsa-miR-210-3p
- hsa-miR-19b-3p

microRNA set: GO0070087 chromo shadow domain binding
